Inositol 1,3,4,5-tetraphosphate
Homo sapiens, Harmonizome dataset HMDB Metabolites of Enzymes

Link: http://www.hmdb.ca/metabolites/HMDB01059
Set type: metabolite
Association: protein-metabolite associations by manual literature curation
Measurement: association by literature curation

Genes (9):
INPP5A INPP5J INPP5K INPPL1 ITPK1 ITPKA ITPKB ITPKC MINPP1
